Acute kidney injury
Rattus norvegicus, miEAA, MNDR mature

microRNAs (5):
rno-miR-146a-5p, rno-miR-192-5p, rno-miR-30c-5p, rno-miR-378a-3p, rno-miR-449a-5p
